# intermediate stratum of ITTh

Organism: Mus musculus (genes given as human orthologs)
Source: Harmonizome dataset Allen Brain Atlas Adult Mouse Brain Tissue Gene Expression Profiles
Set type: tissue
Association: gene-tissue associations by differential expression of gene across tissues
Measurement: gene expression by in situ hybridization

High expression (737):
DHX35, DPY19L2, UCHL1, EPHA2, NECAP2, PTGER3, PRDM6, PRC1, ACTL9, C16orf96, EML1, BCL2L13, TSGA13, TMPRSS3, BOD1L1, ADGRF5, GFRA4, NADK2, NFKB1, RGS16, SLCO1B3, TSPAN14, CHRNB2, TEX26, STAG3,
DIXDC1, XYLT2, MECP2, PLIN1, GABRA4, SLITRK3, IRAG1, IER3, BCOR, TTC19, NSMCE2, PSTPIP1, ZNF665, S100A4, WNT4, IL15RA, PLCB4, GPR12, LYPD6, EVA1B, ADARB1, ADAMTS15, ACBD7, NCAPG, RNF112,
RAMP3, GBA2, TRIM65, TRIP13, BOK, MEX3C, SCUBE2, GCFC2, ZCCHC7, ZSWIM2, MRPL51, NUDT13, GLMN, CTNND1, C1orf159, PRKG2, IFITM5, LCP2, MYH13, VPS50, PDP1, PALM2AKAP2, AKNAD1, YBEY, KDM3B,
OAZ3, CHML, PCDHA5, ARL5C, IL9R, ARSJ, SLC29A1, TECTA, TXNRD1, CLMN, GDPD5, PPIE, GTF2IRD1, FAM110B, ZDHHC22, HSF2BP, YWHAQ, ZAP70, GTSF1, IL1RAP, KNTC1, SLC25A37, AGFG1, NT5DC3, SCN2B,
BPIFB3, ELMO1, AFAP1, SPICE1, DNAI1, SPRYD7, SYT9, AMOTL1, USF1, HAGH, B4GALT5, TLCD4, SENP8, SHISAL1, INSC, CYP46A1, TP63, PXMP4, SENP1, CXorf65, MAP3K21, STOML3, ANGPTL2, MB21D2, SYT7,
SYNJ2, OR4C45, SECISBP2L, HS6ST1, ZNF804A, GPR4, F13B, IFT57, LHFPL2, NEUROG3, SLC7A13, OLR1, SLC26A3, FABP1, LCN8, CDKL1, SYTL3, BACE2, TAF1, KLHL11, TAFA4, ASB10, TDP1, MORN5, GDF11,
PPP2R5D, PTPN11, ABHD12B, RBMS1, LRRTM1, ZNF35, LSS, LSM11, SASH1, NME6, NSMF, SLC44A2, EFNA4, GCKR, NUP37, GNGT2, POU5F2, MGST3, MATCAP1, GKN2, MRPS28, ZSCAN21, VAC14, MICAL2, SLFN12L,
GABRB2, RHOU, FZD5, CACNA1C, NTNG1, C4orf51, AGR2, ATP2A2, NSMCE4A, AKAP13, CYP27B1, MEGF9, CHRNE, LENG9, SLC12A8, CAPN10, SCG5, RCSD1, SPTLC2, MRGBP, TMEM258, CCDC136, SPATS1, PYGL, SACK1C,
MIEF2, ALK, TMEM150A, CLCF1, STRBP, HEXIM1, ADAMTS17, BMERB1, GRID2IP, TUBD1, CERCAM, ARL14EP, PTPN3, CLDN22, MALSU1, SORBS1, CACNA1G, MYO5A, PRSS27, ZMAT4, PRKCD, SH3D19, HLF, BPIFA1, AOC3,
RAB4A, ZMYND19, FABP4, ARHGEF2, CENPP, ABCD1, PAXX, NCF1, NPHS1, CDYL, CHRNA4, PLEKHG1, ADARB2, CD93, SHANK3, AEBP2, GSS, TANC1, MYO1B, ENDOU, TNNT1, REEP2, SLC11A1, CES5A, EML3,
SLC35E2B, PDZD8, SPOCK3, WRAP73, CTRC, SHC3, SNX29, DUOX1, DDX20, DEPDC5, BICDL1, LRTM2, TCF7L2, WNT5B, TNFRSF11A, KCNJ9, PEX2, RHOB, PPARD, EPHA1, RNF220, TIAM1, CHST2, FOXH1, NR3C1,
SLC22A2, RORA, NFAM1, FAM20C, GABBR2, ABCA9, RAB37, GADL1, GJC1, RAP1GAP, USP13, SLFNL1, SDK2, TINF2, C1orf174, ALDH3B1, GCDH, SAMD5, KRT15, MYO5C, ORC4, SEPTIN10, CNKSR3, LHFPL6, ORC2,
KCNC2, RELL1, NCAPD3, SLC24A2, CAVIN4, PDCD1, LMNTD2, TMEM131, SLC23A2, DLC1, RHOBTB3, RPGR, SOCS6, EHBP1, SUPV3L1, PTPN4, GGT7, FEN1, TPX2, GABRD, SLC4A9, ATXN7L2, TNC, MTRF1L, CDAN1,
CACNG5, PRSS57, F2RL2, LOXL3, SAFB2, TAF2, LY6D, SOCS2, TIPARP, UGT2A1, MARCHF11, RIMS3, C1QTNF12, IRAK1BP1, ZNF423, NFE2L3, ZIC5, EXTL3, CITED2, RDH16, CADM4, DCLK2, RRP9, PKDREJ, RNF6,
ADGRA1, CNIH3, CGAS, ADAMTS13, CYP2C9, NHERF1, SERPINE1, ZSCAN5B, ATG4B, SPTBN1, YWHAH, PCCB, IGSF23, ITGA7, RIPPLY2, RIMOC1, LEF1, RSRC1, CLPX, RGS8, GHDC, ARL5B, C8orf76, SAYSD1, RASGEF1B,
RCCD1, AKAP10, MRPL49, ENAH, VASH2, DRD3, FOXM1, C11orf52, PRKD1, CENPC, GRM1, TMPRSS15, ERO1B, AKR1E2, DIPK1C, L1CAM, TRIM39, CORO2A, MRPS9, CLDND2, AVPI1, GPR153, UNKL, GALR2, C9orf152,
BTBD16, GRK3, DTX3L, OPN3, RAB3C, VANGL1, ANKRD34C, MIF4GD, ANAPC7, DLGAP4, ADAMTS19, SURF6, RBMS3, SACK1G, PPARGC1A, SIRT7, FN3K, RANBP17, SPON1, MPHOSPH9, SLC24A3, RABEPK, NRL, LTB4R, C2CD4A,
RTTN, NRIP3, RRAS, TRMT10C, FRYL, PRDX4, SMAD1, UGT2A3, DENND6A, POLR1E, CD44, DHX33, SPAM1, PKD1L1, CACNB2, ZSCAN22, ARHGAP29, CPNE3, ZNF182, SHISA9, TPPP2, ADRB1, OR51D1, ARSA, RIMS2,
DDAH1, KCNA4, RNASEH2C, CACNA1B, MRGPRD, PLGRKT, APOLD1, OCIAD2, HRH3, GRIK1, TPGS1, RRAD, TTF2, RGS7, UNC45B, NCBP3, GARRE1, GALK2, MAN2C1, ADAMDEC1, STX5, MTMR7, TMEM102, BCCIP, LRTM1,
TTC5, FSCN1, LRRC7, CTIF, TSG101, RBBP9, SCAI, RGP1, ROBO1, OC90, HR, CHDH, NIN, YTHDC2, PHAF1, OSBPL3, LLGL1, SFTPD, DYNC2I1, PEAK1, NELL1, LENG1, CDKL5, ARL3, ADAM11,
MAU2, CRYBG1, PIAS2, BUD23, IYD, BMAL1, POU4F3, PKD2, ARHGAP44, RAP1GDS1, WNK2, PRKCH, ACKR3, CBX1, FRAS1, CIT, CTNNBIP1, ENTREP1, OSBPL5, NECAB3, PPP2R2D, HEXA, MTR, SPTAN1, PPARA,
SPATA3, AMTN, ZFAT, DDX41, RAD23A, GALNT17, SLITRK6, RC3H1, FAM162B, ZNF704, ARHGAP21, CBX4, LOC152586, HDAC5, C1QTNF6, PLEKHG4, BLTP3B, HES3, PHAX, HMMR, ARAP3, RGS7BP, CWH43, SLC6A7, ARID5B,
OR1I1, PAQR3, ASF1A, HTT, OXR1, OR52B4, FAM228B, OR10J5, FNDC4, C1QL4, ACAD11, VIRMA, MCU, NDUFS4, TSPAN33, NDUFA10, CSNK2A2, BPIFB6, SULT6B1, FES, MEOX2, LTN1, TSKS, CPXM2, BUB1B,
TMEM163, RHBDL2, MMP10, FBXO9, PACSIN3, ELMOD3, KIF1A, RBM48, CARF, KPNA6, ERC1, PCP4, LDLRAD3, SH3BP4, ZNF266, LTA4H, FGF16, SLC17A6, IGF1R, CEND1, CFAP221, BTBD2, PRKD2, EPS15, DNAJC6,
ZBTB43, UBE3D, LPAR3, UBR7, INHBA, SMARCD2, KLHDC9, DSCAM, TIMM23, IFNB1, RBFOX1, DDHD1, KCNJ2, CTNNB1, STOX2, SHD, MBD4, PEMT, TFF1, ENAM, RECQL4, PSD4, OPN4, DNAAF19, SEMA5B,
CLDN17, TBK1, CACNG4, FHDC1, DUSP12, SERBP1, NEUROG1, ESYT2, GPAT2, AGBL1, MAK, HOXB4, SLC10A2, PMS1, OR51I1, CD8B, ATF4, FCRL5, MSL1, DIO1, PCDHA1, LRRC59, PHTF2, CCDC28B, FBXO4,
INPP5A, TBCK, MARS1, IL1B, FGF12, CBLN4, AGPAT5, GIP, PAX1, ARID5A, NOL9, STYXL2, TCF7L1, LSM6, KCNJ12, TARDBP, FEZ2, KLK12, TFEB, ZNF524, ATP11C, SNAPC5, PCDHB12, RTL1, SP2,
RNF7, UCN, TBC1D25, SETD7, PKP2, PNMA5, CTHRC1, NUP85, FGD3, JAG1, CHFR, MAP3K5, ACER3, PHKA2, BCL7C, OR51B6, WDR91, WFIKKN1, AGGF1, THY1, NPM2, EDN3, GALNT9, TFCP2L1, TTLL7,
KITLG, IRS2, ABCC5, ARHGAP9, TBC1D22A, BNIPL, GJB4, PHACTR4, UTP11, SARS2, ARL14EPL, NGRN, ASAP2, KCTD15, WWC1, EPHA8, TSSK1B, ZNF217, MEIOB, ALX4, FAM161B, NUDT1, C11orf87, TXK, EMSY,
TRIM54, TEKTL1, PLEC, UFL1, PRAP1, WDR37, TACC3, CAPN13, CLCA2, SPSB3, YDJC, FPR2

Low expression (453):
ADRA2C TADA2A TERB1 AOX1 DNASE2 CBLC SPEF2 NDST3 SURF4 GPR87 TAP2 TEX22 C12orf60 PDIA3 SLC15A3 EPHX1 ACRV1 SLC35D1 A4GALT ZNF474 AMPD1 CRIPTO AKR1B1 FANCG CYP24A1
ADH1C PID1 EPB41L1 DKKL1 SIM1 USB1 STOM SLC35F6 BMP2K ATP6V0A4 CEP192 TFAP2B PPIL1 IGFBP6 FBN1 ADGRA3 FGD6 TMEM109 FGF6 CCRL2 CROCC CUL7 LAIR1 LIFR DDAH2
CTDSPL RNPS1 PSMD12 HYLS1 NEURL1 MTARC2 NYNRIN PSMB6 ALDH4A1 GALNT7 PEX11B GAB2 PAFAH2 TNIP3 SNX5 HPCAL1 SYNE2 TMEM69 EML5 CCT6B CNR1 BOLL EDDM3B SLAMF9 SCG3
ONECUT2 SRGAP3 ZDHHC13 HSPB6 HSPA14 TSN ANTXR1 DENND3 DGKB CLU GUCY2C RBBP8 ERP29 OR5I1 NUPR2 TMEM53 HPS4 MRGPRX3 MKRN1 STX1B GAD2 TERB2 HEMGN PRSS22 COL6A1
EID2B COL7A1 PARM1 VANGL2 ACSM4 ZMIZ1 LAYN MCEMP1 GATA4 REX1BD CNRIP1 ISLR PRSS38 NAGK RPN1 SALL3 ZG16 RPS19 GORASP1 ATL2 NTN1 GMDS PIK3C2A MAPK15 TFRC
CLDN6 PTBP3 SSBP3 METTL3 GABRA2 LMAN2L TMEM207 CHPT1 SLC9A3 CADM1 HSPB2 BOC STXBP5L TTLL3 RFC1 CFI THUMPD2 OIP5 GREM2 TTR CYB5R1 SLC7A1 COA4 ISY1-RAB43 ST8SIA4
PIERCE2 PDIA4 FXYD1 ACE HLTF FASLG BCR GNS IL1RAPL2 DPP3 SLC51A RAPGEF4 ANKRD35 VPS26B CENPH CWC15 SNTA1 NFIL3 MMP8 RNF41 ZNF559-ZNF177 FAM90A1 PTK7 KLHDC8B MMP11
TMEM255B ALKBH1 SFRP1 CRISPLD1 DGKD GRXCR2 GAD1 ZNF623 UBE2T SBDS DDX6 MYORG PKIG TSPYL5 INTS8 MAML3 GRXCR1 TAAR6 STAC2 SLC24A4 CPA1 ERAP1 LSMEM1 LCTL PTPRR
GCA PGC UTRN PPEF2 DHH OR5J2 ANTXR2 GPR45 ZBTB7C IRGM AFDN YBX2 TMEM190 MAP4K1 RHOC XKR7 SLC47A1 PIGV C1GALT1 TAX1BP1 KIF23 LAMTOR1 BMP5 TAF6L LCLAT1
SLC25A36 NUAK1 DNAH9 KICS2 ATP13A3 DMP1 RACK1 NID1 UBL4A SUOX NEU2 ANTXRL TRIR SUCLG2 GPR85 PRKX FHL2 AEBP1 NUP93 C1orf115 CCS MDC1 ACTR3 PTPN20 PADI1
CHRNA7 SH3RF3 C12orf71 GBP2 CCDC154 TAS2R7 ERCC6L KDM5C SLC5A11 CFAP206 PFKFB3 KERA STRA13 TM4SF4 SPOPL TCHHL1 SELL ALDH16A1 PIEZO2 AURKAIP1 STX19 CHCHD1 AWAT1 POLL CSK
FCRLA KBTBD12 GNPDA2 GTF2A2 G6PC1 CLDND1 SSBP2 EPPIN FADS1 TMPRSS5 PRMT9 GLG1 MASP2 TMEM9B FOSL1 PHF6 LAMP5 SMYD3 APOC2 PPP1R9A PDIK1L TINAGL1 MAP2K1 GFRA2 PKD1L2
GNPTAB ESYT3 TBL1X ZSWIM3 ALOX12B SYN2 CHST15 WDR12 HOXA7 STK32A SMG5 DNTTIP2 HOXA6 RYR2 ZNF473 UQCRQ GGA2 FAAP24 HCN1 RPS2 PGRMC2 RNF4 MTARC1 SPPL2C COX17
ASTE1 SDF2L1 IL2RB TMEM237 PIGF FSCN3 ATP5IF1 GBP7 ROBO4 IFNE NLRP3 COL4A6 XPR1 SDHA CASP8 HOXC9 WASHC1 ZC3H12C RBM47 CHRNA5 BMPR2 IFIT1 URGCP HYKK NETO1
SDCBP TMEM185B DTNBP1 QPCT FHAD1 DIP2C SPNS2 CYB5B TESC ACTG1 MBD2 SLC31A2 FOSL2 CHMP2A NAPA ODAD3 ARAP1 DKK3 PGAM1 MAN1A1 PSD VKORC1 DNER PCDHAC1 PHPT1
ADGRF3 COL9A2 GNG13 PRDM16 IDS PRLHR KLHL7 MCOLN1 ACADSB GMPPB CXCL10 KRT28 NTN3 ABHD5 PHC2 SLC26A6 OR11L1 FBLN5 AGFG2 TRPC5 GNMT ZFC3H1 MRPS18C RNF167 ETFB
SLITRK4 PRKACB STX12 TBX10 PNRC2 GPC6 SLC16A3 GSE1 FREM1 DPAGT1 PRDX6 KRT24 PIGC SSH2 USO1 PAK6 COL6A2 NEK7 XBP1 ABI2 MEST PELI1 CNOT4 ARHGAP33 APOF
ACCS PRELP AIF1L BRICD5 ORMDL3 GALNT2 SMYD4 UTP25 SLC44A4 EEF1A1 ZNF654 HS1BP3 PRKAA2 SLC2A12 SCRG1 EPB42 HOXD8 AQR RAB7A CRH NIBAN1 HOXB1 TRIQK FAM209B MRAP2
SPEG RPE65 IKZF2
